Organism: Mus musculus
Source: miEAA, miRPathDB GO Biological process mature

microRNAs (3):
- mmu-miR-206-3p
- mmu-miR-1a-3p
- mmu-miR-222-3p

microRNA set: regulation of cellular component size
